# Chromosome 21

Organism: Gallus gallus
Source: miEAA, miRBase Chromosomes mature

microRNAs (14):
- gga-miR-6626-5p
- gga-miR-200a-5p
- gga-miR-6680-3p
- gga-miR-200a-3p
- gga-miR-34a-5p
- gga-miR-200b-3p
- gga-miR-429-5p
- gga-miR-429-3p
- gga-miR-1795
- gga-miR-34a-3p
- gga-miR-12246-5p
- gga-miR-12246-3p
- gga-miR-200b-5p
- gga-miR-1635
